# mitochondrial complex IV deficiency nuclear type 19

Organism: Rattus norvegicus
Source: Rat Genome Database disease ontology annotations
Evidence codes: ISO sequence orthology

A COX deficiency, benign infantile mitochondrial myopathy that has material basis in homozygous mutation in the PET117 gene on chromosome 20p11.23.

Genes annotated directly (1):
- Pet117 (PET117 cytochrome c oxidase chaperone): ISO from OMIM

Identifier: DOID:0070504
Synonyms: MC4DN19
Parent terms: is a autosomal recessive disease; is a COX deficiency, benign infantile mitochondrial myopathy
